Phenotype: abnormal corticotroph morphology
Species: Mus musculus
Database: Mouse Genome Informatics, Mammalian Phenotype annotations of single-gene genotypes
Description: any structural anomaly of an anterior pituitary basophilic cell that produces adrenocorticotrophic hormone (ACTH)
Identifier: MP:0008327
Synonyms: abnormal adrenocorticotrophic hormone secreting cell; abnormal adrenocorticotropic hormone secreting cell morphology; abnormal corticotrope morphology; abnormal corticotrophin hormone secreting cell; abnormal corticotropin hormone secreting cell; abnormal pituitary ACTH-producing cells
Parent terms: is a abnormal adenohypophysis morphology
Child terms with annotated genes: decreased corticotroph cell number (2); decreased corticotroph cell size (1)

Genes whose perturbation gives this phenotype (4):
- Sytl4 (synaptotagmin-like 4): Sytl4<tm1Tiz>/Y PMID:17761531
- Lhx3 (LIM homeobox protein 3): Lhx3<tm1Lmgd>/Lhx3<tm1Lmgd> PMID:8638120
- Dmd (dystrophin, muscular dystrophy): Dmd<mdx>/Dmd<mdx> PMID:8064326
- Anxa1 (annexin A1): Anxa1<tm1Rjf>/Anxa1<tm1Rjf> PMID:17026533

Further genes annotated to more specific terms (2):
- Smpd3 (sphingomyelin phosphodiesterase 3, neutral)
- Tbx19 (T-box 19)
